Organism: Homo sapiens
Source: Enrichr library DisGeNET
Set type: genes associated with a disease
Resource: https://www.disgenet.org

Genes (15):
- AGK (acylglycerol kinase)
- CRYAA (crystallin alpha A)
- CRYBB2 (crystallin beta B2)
- CRYGB (crystallin gamma B)
- EPHA2 (EPH receptor A2)
- FYCO1 (FYVE and coiled-coil domain autophagy adaptor 1)
- GCNT2 (glucosaminyl (N-acetyl) transferase 2 (I blood group))
- GJA8 (gap junction protein alpha 8)
- HSF4 (heat shock transcription factor 4)
- LEMD2 (LEM domain nuclear envelope protein 2)
- LIM2 (lens intrinsic membrane protein 2)
- LSS (lanosterol synthase)
- MIP (major intrinsic protein of lens fiber)
- NHS (NHS actin remodeling regulator)
- SIPA1L3 (signal induced proliferation associated 1 like 3)

Gene set: Congenital total cataract
